ZNF322 (zinc finger protein 322)
Homo sapiens, ChEA3 tissue library, osteoblast

Content: genes co-expressed with the factor in samples of this tissue

Co-expressed genes (300):
ZNF260, TNKS2, ZNF613, KLHL9, ZNF112, MSANTD4, DNAJB14, CUL5, ATF2, SIKE1, ZBTB33, CMTR2, RIMOC1, ZNF81, ZNF623, TRIM13, ZNF624, ZBTB10, PTAR1, DYM, SKIC3, ZNF24, CDC42BPA, IARS1, FRS2,
BBS12, CGGBP1, ZNF181, TRAPPC11, ZNF510, NCKAP1, SPAST, ATAD1, GSK3B, PLEKHA8, COG5, SMARCAD1, ZNF879, MED13, ANKRD50, LCA5, NUFIP2, EFR3A, RNF217, ZBTB11, ZNF615, COG3, TBCEL, TM9SF2, ZNF776,
PHF20L1, GNAQ, DICER1, TRAPPC8, ZZZ3, ZMYM5, ZBTB41, WASHC4, VPS50, DCAF17, IDE, ZNF420, ASB7, DCUN1D4, RP11-113D6.10, ATAD2B, ZBTB6, ZNF566, DCAF10, SLC35A5, ATF6, KBTBD7, RNF180, PIKFYVE, CASD1,
PARG, KIDINS220, ZNF140, CMTM6, SNRK, PIK3CA, GPBP1L1, RAB3GAP2, SENP6, ZNF570, XPOT, USP38, SMAD4, ACSL3, ZNF134, IMPACT, RBM12B, ZNF12, FBXO30, DPP8, ZNF518A, MICU3, ICE1, NAA30, RAB2A,
FBXW11, MIB1, MTDH, ANKIB1, UBR2, HECTD2, TMCC1, ZFYVE16, BCAT1, RBM41, CAMSAP2, GPATCH2L, MACO1, GABPA, GNA13, USP34, ZMYM2, SCAF11, MAN1A2, ZFP30, CSDE1, SEL1L, SRPK2, MIER1, PIK3C2A,
ZYG11B, DDI2, MYNN, MFAP3, DNAJC10, RNF19A, PRSS23, CHM, ZSCAN23, DPY19L4, FEM1B, RAB33B, LATS1, CAPN7, SEC31A, ITCH, ZNF770, USP45, BRD10, FPGT, ARMC8, TMEM106B, AP5M1, BTBD7, CCDC126,
SMG1, TMTC3, ACAP2, CSNK1G3, DPY19L3, ZKSCAN2, KIAA0232, PDS5A, ZBTB14, ZNF436, SEPTIN11, RSPRY1, GNPAT, SPTLC1, SNX13, KLHDC10, ZMYND11, KLHL28, CHD9, STAM2, RHOT1, MIER3, ZBTB34, NF1, DAAM1,
PLG, DCUN1D1, ODR4, MIA3, LNX2, HECTD1, RALGAPB, APPBP2, SLC30A6, JMJD1C, EXD2, ZNF491, TMEM260, ZNF14, ATR, ATG2B, ZMYM4, HMG20A, PLEKHM3, SLC71A1, DBT, MIA2, BBX, ZXDB, KRABD2,
ZNF354C, UBE4A, ZNF25, ZNF148, TMEM168, JMY, ZNF197, TAOK1, SCYL2, CCDC186, ZNF594, PTPN4, GAREM1, ATF7IP, PPM1A, FAM135A, AHR, ANKRD13C, COP1, LTN1, EPC2, RNF139, RB1CC1, ZNF18, BNIP2,
ASB8, DMXL1, SHPRH, SLC26A2, TXNDC16, S100PBP, MAP9, JAK2, HMBOX1, SPOPL, ZNF737, ZNF836, RAB30, ARMCX5, MORC3, HCFC2, SEPSECS, MKLN1, ZRANB1, MON2, WDR11, TTC23, ZNF84, PNPLA8, ELMOD2,
ZSCAN31, RANBP2, EPS15, ZBTB1, ZNF565, RP11-701H24.9, WDR7, ARB2A, PDZD8, CCSER2, WWP1, WDR5B, ZNF287, EXOC8, ZNF708, ZNF658B, ZNF780B, ZFP37, FECH, USP24, ZNF136, LMBR1, UBE3A, DNAJC13, TMEM184C,
FBXL4, ZMPSTE24, TMX3, ARFIP1, ZNF235, COL5A2, ABHD17B, IFT70B, OXR1, OTULIN, SETX, MAPK1, ZKSCAN8, EXOC1, TBC1D12, RNF41, USP47, RESF1, FAM171B, TET2, USP9X, FSBP, CSPP1, ZSCAN21, RNF13
